Organism: Rattus norvegicus
Source: miRecords validated targets

Validated targets (1):
- Rxra (retinoid X receptor alpha): PMID 19185571

microRNA: rno-miR-27a
